# CAMK2G

Organism: Homo sapiens
Source: Harmonizome dataset Kinase Library Serine Threonine Kinome Atlas
Set type: kinase
Association: substrate-kinase associations from high-thorughput phosphoproteomics data
Measurement: protein phosphorylation by PSPA

calcium/calmodulin-dependent protein kinase II gamma. The product of this gene is one of the four subunits of an enzyme which belongs to the serine/threonine protein kinase family, and to the Ca(2+)/calmodulin-dependent protein kinase subfamily. Calcium signaling is crucial for several aspects of plasticity at glutamatergic synapses. In mammalian cells the enzyme is composed of four different chains: alpha, beta, gamma, and delta. The product of this gene is a gamma chain. Many alternatively spliced transcripts encoding different isoforms have been described but the full-length nature of all the variants has not been determined.[provided by RefSeq, Mar 2011] (NCBI Entrez Gene Database, 818)

Genes (100):
PRKAA1, DIXDC1, COBL, CTR9, NPM1, MAP9, FNBP4, OSBPL1A, RPL22L1, BOP1, MYBL1, FIP1L1, SLU7, GSX2, STX4, GTPBP4, PCGF6, TJP3, TJP1, SENP6, EPS8, DNAJC1, MATR3, THRAP3, AKAP8,
NUCLEOLIN, PAF1, KHDC4, ASH2L, SF3B2, SEC63, PIP5K1B, UBN1, PHIP, MRTFA, EIF4B, FRMD4B, TMEM115, GTF2E2, DDX46, GIGYF2, SNX29, SNX24, ANKHD1, IWS1, EAPP, DVL1, MIS18BP1, PGRMC1, NIN,
CDC42EP1, DVL2, DVL3, POLE3, LEO1, SCAF11, CAVIN3, CNTROB, DFFA, PLA2G4A, LRATD1, CEBPZ, CDKN3, RIC8B, XRCC4, CALU, HSPA4L, FERMT2, RBM28, SLC4A1, ZEB1, WAPL, PDAP1, INO80, NAP1L4,
TFIP11, R3HDM1, SEC16A, GYS1, ATG4B, DNAJA2, CHD2, TTC1, ADH5, CAMSAP2, RRP12, IRX2, IRX5, CLASP2, ETS2, ETS1, ZC3H4, PRKAR1B, MYCN, SVIL, UBR5, SLC66A2, PPP1R12B, PPP6R1, CMTR1
